# resistance to tacrolimus during salt stress

Organism: Schizosaccharomyces pombe
Source: PomBase single-locus phenotype annotations

An increased chemical resistance phenotype observed in the vegetative growth phase of the life cycle in which cells grow in the presence of a higher concentration of tacrolimus than normal when the cells are subject to salt stress.

Genes whose perturbation gives this phenotype (8):
- atf1 (Atf-CREB family transcription factor Atf1): atf1delta (deletion, cell growth assay) PMID:17881729
- mbx2 (MADS-box transcription factor): mbx2delta (deletion, cell growth assay) PMID:17881729
- mkh1 (MEK kinase (MEKK) Mkh1): mkh1delta (deletion, cell growth assay) PMID:18793338; mkh1delta (deletion, cell growth assay) PMID:39540318; mkh1delta (deletion, cell growth assay) PMID:21811607
- pek1 (MAP kinase kinase Pek1): pek1delta (deletion, cell growth assay) PMID:19037094; pek1delta (deletion, cell growth assay) PMID:21811607
- pmk1 (MAP kinase Pmk1): pmk1delta (deletion, cell growth assay) PMID:19037094; pmk1delta (deletion, cell growth assay) PMID:21811607; pmk1delta (deletion, cell growth assay) PMID:17881729
- rgf1 (RhoGEF family guanine nucleotide exchange factor Rgf1): rgf1delta (deletion, cell growth assay) PMID:19037094; rgf1delta (deletion, cell growth assay) PMID:24478458; rgf1-deltaPH (partial_amino_acid_deletion, Knockdown, cell growth assay) PMID:24478458; 1 more
- rho2 (Rho family GTPase Rho2): rho2delta (deletion, cell growth assay) PMID:18793338; rho2delta (deletion, cell growth assay) PMID:39540318
- trp1322 (TRP-like ion channel protein): trp1322delta (deletion, cell growth assay) PMID:21811607

Identifier: FYPO:0001473
Synonyms: resistance to FK506 during salt stress; resistance to salt stress and tacrolimus; resistance to tacrolimus and salt stress; resistance to tacrolimus during salt stress during vegetative growth; resistant to tacrolimus during salt stress
Parent terms: is a resistance to tacrolimus
